# SELF-LIMITED EPILEPSY

Organism: Homo sapiens
Source: Enrichr library ClinVar 2025
Set type: genes associated with a disease
Resource: https://www.ncbi.nlm.nih.gov/clinvar/

Genes (18):
WWOX, PRICKLE1, GABRG2, CSTB, SZT2, SCN9A, SPTAN1, RBFOX1, SCN1B, GRIN2A, SNIP1, CNTNAP2, KCNQ3, DEPDC5, PCDH10, SCARB2, RELN, ASAH1
